negative regulation of cellular process (part 2 of 2)
Homo sapiens, Harmonizome dataset GO Biological Process Annotations 2015

Any process that stops, prevents, or reduces the frequency, rate or extent of a cellular process, any of those that are carried out at the cellular level, but are not necessarily restricted to a single cell. For example, cell communication occurs among more than one cell, but occurs at the cellular level. (Gene Ontology, GO_0048523)

Link: http://amigo.geneontology.org/amigo/term/GO:0048523
Set type: biological process

Genes, continued:
TAF1D, PSMB5, RNF207, DPPA2, PSMG2, IRS2, FER, ARRB2, CARD8, SIRT1, ARHGAP24, UACA, LRRC15, NSD2, CIT, ZFP57, MTOR, KLF5, POFUT3, DUSP10, TSC2, NR1H3, RBPJ, DCUN1D3, LATS2,
PAX6, CST9, TP53BP2, ACP5, TMSB10, TNFRSF1A, CACYBP, VANGL2, IHH, KCNRG, UBE2C, NDN, BAX, NPR1, TLR2, AHR, WFDC12, CORO1A, PTPN22, FASLG, BTBD17, PKP2, HP, ITGAV, RRP1B,
WFDC1, MAP3K20, HSH2D, UNG, NDRG4, RGS19, WDR77, MCOLN1, NF1, ANAPC2, RPS6KB1, TPT1, SUV39H2, RPL13A, TBPL2, TDP2, ADAM22, TFDP2, DUSP8, FXN, USP2, RGS17, ROCK1, PAQR3, SCIN,
PGLYRP4, BCL2, TRIP6, DNAJA4, RAPGEF1, PPP1R15A, FABP3, HOXD8, TCAF1, YAF2, CAPZB, FLT4, SCFD1, MMP14, CAPRIN2, PARP16, LMX1A, XRCC2, TRIM62, MEIS2, IGF1, MAEL, CASP8, NRK, SRPX,
SULF2, C1QTNF1, DNAJB1, TNFRSF13B, APOA2, SFSWAP, IFI16, ATAD2, RFFL, HSPA9, CCND1, TDG, OXSR1, RNF41, DMRT1, BRCA1, JAZF1, SRPK2, POLQ, AIPL1, RPS6, FETUB, NAIF1, PRAMEF22, TFAP4,
DLEC1, RERG, CAPRIN1, CDA, SYTL4, CMTM5, FGFR3, HCK, ZNF431, SOCS5, ZNF488, ZRANB3, CREBZF, PROM2, EGFL7, ADAMDEC1, CIAPIN1, CST3, WWC1, SIM2, IREB2, PIM2, ANP32B, PTPA, ZBTB38,
SPOCK3, SUSD2, ROBO2, AKT1S1, ZCCHC9, DAND5, LILRB1, ACOD1, RAD9A, AAMDC, IL15, BICD1, LTA, SNX12, ALOX15B, ZNF281, CTTN, PPM1D, GCSAM, MAGED1, TBC1D30, STRADA, ACAA2, CLASP1, EMP3,
RHOH, FFAR4, SALL3, RTN4R, FOSL1, SPTBN5, KMT5A, GLO1, CAMK1D, TCF25, POT1, NLRC4, GPX1, CCR7, SPHK1, CCM2L, MGRN1, SYNJ2BP, UBE2V2, RASD1, SPEG, TWSG1, RGS1, HOOK3, S100A1,
PRR5L, PRKAB2, ALDH1A2, JUND, CLN8, RNF6, DMD, XDH, MAFB, MAP3K7, GSC, DSCAML1, PADI2, IL1B, TMBIM6, PHPT1, LAMB1, KAT8, AHRR, MTCL2, DUSP7, RGCC, RGS14, SOX2, SFRP2,
AK1, USP44, ID1, CHRD, ARX, AURKA, CNOT7, CTDSP2, CR1, NLRP6, NUDT16, HYOU1, ITM2C, RPS6KA3, SOST, IDO1, THAP7, MYADM, IFT74, ITM2B, PAX7, NFIL3, GFI1, PLRG1, IL6ST,
LMOD1, CCNB1, ARHGAP10, GCFC2, PSRC1, RNF34, DIXDC1, SLIT1, RNASEL, CDC6, GRM5, TLR4, NR4A3, PPEF2, PSME3, RORA, BMP10, HHIP, WNT7A, GAS2L3, AREL1, CTH, GPR87, PSMD4, CARD16,
FGA, SNX3, CTNND1, RGS8, GAS2, TRIB3, RPRM, INPP5J, DUSP3, IRF7, SCGB3A1, TNFAIP8, OVOL1, EFEMP1, MASTL, GPAM, CAV3, NGFR, TLCD3B, ASCL1, ANXA1, NPPB, NR2C1, INHA, BIRC7,
MALT1, UBE2E1, ROR2, JARID2, TTK, OSM, TBC1D4, POLR2B, RNF7, THBS1, SERPINB2, PPP1R13B, PDE2A, TBC1D10C, ATRAID, PRAMEF15, CHD5, APC, ORMDL1, CBX8, ADRA2C, WNT1, SALL2, IFIT3, SMARCE1,
HUS1, WASF2, CTSH, WNT10B, CDC27, SYNGAP1, METTL14, CUX1, TOX3, TNFRSF14, FOXL2, EHMT1, TLK2, OSBPL8, GPR37L1, CIART, MNDA, SCGB1A1, ANO9, RAP1A, CRIPAK, AKT1, CITED1, JUN, PTGFR,
MYDGF, MITF, ATF5, BTC, SRGN, SREBF2, DLC1, CLK2, HES2, CHFR, MTA1, PRKAR1B, CCR5, RPS6KA5, PSMD7, GABPA, INPPL1, CST7, ZC3HC1, SERPINB10, ITGA5, SIX3, LMO4, CCDC22, FCMR,
NFKBIA, PLAGL1, OPHN1, N4BP2L2, TCP10L, TIA1, SPINK13, HDGF, GCG, CTNNA1, UBASH3B, TRIM10, PSMD9, ATP5IF1, BAG4, POU1F1, LCN1, CUL5, DHX58, FYN, BMPR1A, PTPRR, MMP24, SOX3, GAPDH,
TIPE1, TGFA, NFIB, TRIM37, BPIFB1, DIS3L2, DAB2IP, TNRC6A, APOA1, RPS6KA2, CAST, CDKN2C, PDCL3, PPP2CB, FOXS1, LRRC32, ADCYAP1, FARP1, GAS6, HTR1B, KRT18, KCNE5, CDK2, AGO2, PPT1,
SMURF2, SCT, PDGFRA, POU3F3, SEMA6D, RELA, DLL3, HTR2C, TSPYL2, PTGS2, PTRH2, ACTN4, LEMD2, UCN, RCC2, MMP11, PSMA7, ABL1, NCOA2, IGF2BP3, SLC25A27, FKBP8, HDAC5, WNK3, LAX1,
TES, NTSR1, GML, ITGA1, ATXN7, SOD1, FBN1, BRAF, GCK, BAMBI, TACC3, VASH1, CELA1, CBLB, CASQ2, UNC119, CDKN2D, LIMS2, CXCR2, SPTBN1, PPM1G, NOTCH2, MLIP, GLA, ZBTB16,
CRTC3, U2AF2, TRIM29, KIF14, ZNF385A, IKBKB, TOB1, NKX2-8, EPHA4, IL12A, KLF11, ZMYND11, WNT5B, EAF2, SEMA4F, PATZ1, EPN1, SNX33, ADAMTS7, WFDC10B, NPAS2, VDR, LAG3, AHSG, EML4,
GREM1, ATP2B4, RELB, SOX6, CCDC8, IL20RB, KDR, ERCC4, SET, POLR2J, VAPA, ELFN2, A2M, CCN1, WWC2, DMTN, USP17L2, RC3H1, SERPINB3, RPS27A, ZNF256, SERPINA12, RNF139, SSTR5, CBX7,
CDK6, SRGAP3, SERPINA1, LST1, RECQL5, PRKAA2, ZBTB32, BCOR, TP73, KCTD1, GPR21, MMP9, PDS5B, DDIT4L, ZNF224, RABGEF1, MUL1, SMAD3, SH3RF2, ANXA4, RGS7BP, TACSTD2, L3MBTL1, DACT1, NTF4,
ACACB, HYAL2, GIPR, OMG, PFN1, CYLD, PTPN2, CFL1, UXT, GLRA1, PICALM, FYRD1, AP2A1, CHD8, RAP1B, WFDC3, ATP1A2, LDLRAD4, CAMK2D, SPINK2, TUT4, FGFBP1, MIB1, TNIP3, IGFBP6,
RFWD3, CMYA5, DAPK1, GRIK3, GFRAL, GPR37, ATN1, NR4A2, CYP1B1, RUBCN, NELFCD, MED28, S100B, PLK2, SMC1A, BARHL1, CHTF18, CDH13, FOXO1, NBAS, CNR2, HSPD1, IFNLR1, CYP26C1, PIM3,
GLMN, DRD5, ISL1, SCG2, BAD, CENPF, APOH, OSTN, HOXA7, IRF6, ADCYAP1R1, EIF4A3, SH3BP4, CDK9, SEMA3F, THRB, MVP, RGS18, APOC2, PODXL, PCSK1N, PTHLH, RPS3, PSMB1, PDE4D,
PRKG1, TWF1, PRKAR2A, NUP62, GALR3, TMEM115, ABI1, RGS20, MAD2L2, LMOD3, GORASP1, CRADD, ZBTB20, HESX1, ID2, FZR1, WASL, PODN, TMEM161A, ZNF746, PTTG1, RACK1, PI15, NKX2-2, GRK2,
LRPPRC, GADD45GIP1, UFL1, OGN, MYO16, PID1, MAPK15, GATA3, ARHGDIG, ESX1, TNR, TGFB3, TNFRSF8, SLC30A1, NFKBIE, NFKBID, DRAXIN, PBRM1, SS18, EGR2, DUSP9, PLAUR, ZNF382, KRT16, ADAR,
INPP4B, TAF9B, TSPAN6, TMSB4X, HTR2A, PSME2, FABP6, TRIM32, CELF1, BHLHE22, NFATC2, CCL17, CITED2, MSH3, NFE2L2, FCRL5, CD36, CYP26A1, DFFA, NANOG, SERPINE3, FSTL3, WNT9A, S100A11, ASPM,
RB1CC1, EML2, FGG, PTBP1, TRRAP, LTBP3, OSR1, SOX4, RAB11FIP5, CYP7B1, FAS, SOX10, SLC46A2, FOXJ1, SMO, CDC20, N4BP1, PAIP2B, FOXB1, HMGB2, KLLN, PCID2, CARD18, ZNF830, OGG1,
DDX54, ZFPM2, PTCH2, PRG3, STAR, PDPK1, NIBAN2, E2F3, PRKCD, SERPINB6, MBD3, FOXM1, TEAD2, AMIGO2, YLPM1, UBN1, SNAPIN, LRRFIP1, XPC, HPN, LRRK1, LGR4, SOX17, EPHB2, SOX8,
HAND1, HRG, PDX1, IGBP1, RGS12, DLL1, ADRA1B, MIDN, WDR6, SCAI, HDAC3, ZFYVE28, CNOT8, IFT54, G6PD, CREM, SOD2, YAP1, GDNF, CRY1, PSMC4, JMY, USP47, TIGIT, LMO1,
SH3GL2, RBM5, TRIAP1, TBX18, RYR2, ABCG1, SGMS1, PSMC1, RGS13, ITIH6, MERTK, PHF12, KCNE1, AVP, ADAM8, LEFTY1, SUZ12, WARS1, ITGB1, BCL3, DOCK8, SOCS6, DDX20, TNC, TAGLN3,
MOSPD1, MZB1, FOXF2, ZBTB1, NELFE, FAM89B, TFAP2B, NACC2, CBX6, CBLL1, NISCH, SPINK9, FKBP4, FLNA, THAP5, MXD1, TP53TG5, SH3KBP1, TNIP2, MLH1, BPIFA1, STRN, MED15, TNK1, GP5,
PPP2R5C, ERBB4, ITSN1, GRK6, EIF2B1, WAC, ERN1, NABP2, E2F1, MMRN2, NGEF, MSX1, DLX2, PACSIN1, SNAI1, PYCR1, BCL2A1, CSF2, IRF1, COMT, FERD3L, EGR4, TGFBR3, GRK3, ILK,
SOCS4, ARHGEF12, FOXG1, CCN2, ABHD2, POLR2H, AGO1, KLF9, PPP2R1A, PAWR, BDNF, LPXN, HTRA3, PSMA4, GADD45G, ARHGAP6, TCEAL1, SAP18, FGF12, CELF4, VAX2, KIT, NR0B2, EPHA1, TERF2,
NTN1, POU4F1, RPS3A, RXFP2, AIMP1, KANK2, MARF1, HMSD, SPHK2, DNAJC3, CDKN2B, LYPLAL1, FZD6, FZD8, RHBDF1, CAPN3, RREB1, ZIC3, NTRK3, DUSP18, SLA2, CX3CL1, SERPINA3, FKBP1B, AURKB,
OAZ1, NEUROG3, HDAC10, GNAI2, DACT3, CUL2, RNF128, HAS1, CEBPA, TEK, SEMG1, ETV6, RYR1, TRIM56, ATP8B1, ANKLE2, TAF7, STAT3, TBL1X, GLIS2, CBFA2T3, GABBR2, PA2G4, TBX6, LGALS1,
GPI, PTK6, NDRG2, SRGAP2, CDKN1A, CCN6, GNAI3, ATP7A, PTPN14, DLX4, PIF1, FGF4, RIPPLY1, HDGFL1, SRSF4, ADRA2B, PROK2, TGFB2, GAL, CDK5, ZFYVE1, KLHL22, ZP4, PPP1R13L, SUPV3L1,
HGF, RRM2B, THBD, PDS5A, NANOS2, CRTAP, PIK3C2A, ERCC1, GJB6, POU3F4, OPRM1, PSEN1, HIC2, GNRH1, GTSE1, ATF2, BTAF1, PDCD5, EIF2B4, DELEC1, TONSL, TMEM225, IFITM2, SEZ6, NAIP,
SHROOM2, TMEM109, FBXO31, STXBP6, AARS1, C1QBP, NLRP12, SERPINA11, GABRB3, PRPF19, APEX1, VCL, ITIH2, ACADVL, TRPS1, RASIP1, EOMES, LHX1, FGF9, RNF167, VAMP8, MPV17L, SAV1, CRY2, AKAP6,
PPM1B, NGF, SORBS3, STMN2, INSIG1, CD38, RBBP7, ZC3H8, URI1, SFTPD, DNAJC10, PHIP, TRIM9, PPP1R35, EPRS1, TP53, PEG10, NFXL1, SST, HASPIN, SENP2, GLI2, SERPINF2, SERPINI1, CNOT1,
IRAK1, TAF9, FLCN, SRSF9, BANK1, CNKSR3, GPR161, CRYM, MARCHF5, GRIK2, PRCC, UGT1A8, BRMS1L, MSH6, STK40, TRIM14, UBR2, NFE2, COP1, BICC1, PRLR, TRIM35, MAGEA1, ISG20, SERPINB5,
FZD5, CSRNP2, TBCD, APP, TRAF2, APOM, DR1, PLCL2, E2F6, TAX1BP1, NDUFS3, COMP, GPLD1, PPID, MAOB, MAD2L1BP, HOMEZ, SVBP, TRIB1, PBXIP1, TNFSF4, TFPI, PPP1R1C, SVIP, HTRA1,
DLK2, FADD, CXCL12, HORMAD1, RPS6KA1, HES5, NOTCH3, RAMP2, DCAF1, NR1D2, SPTAN1, FTH1, VPS28, FHIT, KNL1, GRK4, SHOX2, BUB3, PROS1, EZH1, IKZF1, MAF, TNFRSF18, RAB33B, SCX,
TGFB1I1, RNF40, ANXA5, ADGRB1, YEATS2, NABP1, BPTF, BMERB1, TAF1B, PSMA3, TRIM31, PPP2CA, NPHP3, IL26, OPRPN, JAK3, DKK3, PTGIR, KAT5, FZD7, CDK5RAP2, PML, RUNX3, CISH, DMAP1,
HOXA9, CST2, PICK1, STAM2, AKT2, CORO1B, IL11, HIVEP1, TBX5, SERPINB13, HBEGF, WNT7B, SPRY4, SALL1, EPHA2, COPS8, SMAD2, EHMT2, BCL7A, RGS3, ZNF655, MSX2, ADD1, SIX2, PRMT2,
DEFB114, ATXN1L, AGO3, LTK, HIPK2, DNAJC2, ZBTB42, EIF2AK3, FST, PLEKHH2, WNT4, LMO2, GRHL2, CLN3, PIK3CG, PSMD11, BTN2A2, CBX2, SIPA1, TRAF6, SMC3, CCN5, OAS1, REST, RHBDD3,
NSD1, ADAMTS12, ZNF503, PHB2, EIF2AK1, RIPK1, HGS, HOXB4, GPR55, PHF14, KMT2E, HCFC1, RBFOX2, ACVRL1, PMP22, RNF115, PLPP3, SQSTM1, GAS2L1, ETV4, DEPDC1, PRKRIP1, CEBPB, ADCY6, SPINK5,
GDI1, P3H2, C1QL4, ZNF157, CC2D1A, BECN1, FMN2, VEGFA, HADH, LRP5, PAK2, MAS1, DLG4, FOXK1, SUMO1, PEBP1, RASA1, CDK1, NOSTRIN, SLC7A14, PROP1, CLTA, MACROH2A1, KNG1, PSMB6,
SPARC, JAM2, BMPR1B, PER1, TSPAN32, CRB2, ATF3, RNF10, TBX2, FABP1, SLFN11, MELTF, ZBED3, PKIG, PRDM5, UNC5B, RRN3, PFN2, ZFHX3, ARHGEF2, MACROH2A2, IGFBP5, ITIH3, PRDX5, G2E3,
SPOPL, HYAL1, PRDM13, FKTN, PRMT3, MAPRE1, GSTM2, MTMR4, IKZF4, CAPZA2, RIPPLY3, IL7, PLEKHA1, CD34, SPINK7, DNMT3L, SIN3B, ADA, OTUB1, PYCARD, ST13, CTDSPL, LEF1, EID2, NPR2,
IL1RN, CPEB2, NOCT, CRP, IMPACT, STUB1, CD109, OPRD1, TFAP2D, RAPGEF3, INHBB, CNN2, ZKSCAN3, HOXC6, ARHGEF1, PDGFRB, SERPINA4, SLC18A2, CRIPTO, PRRX1, PATL2, R3HDML, BIRC8, SGSM3, STIL,
DPEP1, CARTPT, RAB11FIP1, CKAP2, HOPX, ARID5A, APOBEC3F, ZNF219, FIG4, RSAD2, EPS15, LMBRD1, OVGP1, FNIP2, AMHR2, ATRX, VRK3, HSPA8, STAT6, FCN3, CUL1, SPRY1, MUC22, RBMX, RGS22,
RHBDF2, GMFG, GPS1, RNF169, SPOCD1, G3BP1, CPB2, YBX1, CDC34, NEFL, USP9X, ELAPOR1, SACS, NRAS, ZBTB7A, CPEB1, GABARAPL2, KITLG, PRKAG2, SLIRP, ESPN, CCL3, SAP30, UBE2D3, CST4,
IFT57, AP1AR, VIPR2, TAF1C, BARX2, DNAJC17, RGS16, PSMD12, NEK2, VAX1, ADRA2A, SNX6, PALM3, ARF4, USP3, BNIPL, HTRA4, ITGA3, PYDC1, CALCA, BCL6, BNIP3L, MLX, RFC1, ATP5F1B,
SPINT1, EVL, GAS7, DRAP1, HIF1AN, NPAS1, TSC22D4, HTR6, CD276, SERPINH1, ARHGEF7, TBC1D7, RAC1, CHORDC1, LXN, PACRG, ZBTB4, PRAME, TTF1, SERPINI2, PTCH1, DGUOK, PTPRO, UCP2, ANKRD6,
FOXP1, ZIC2, ERN2, AEBP2, PAPLN, ANXA2, PTPRM, MX1, MIXL1, SHANK2, ATF7IP, KAT6A, FAF1, QSOX1, NFIC, BCL2L1, ANKRD1, GPC1, F2, IRF3, MAP2K5, PINK1, PHF8, GMFB, MYF6,
ZNF24, GCLC, RGS5, PCNT, SPINK14, PINX1, F2RL1, FRK, CCL28, GHSR, ZPR1, ONECUT2, VHL, PCDH11X, ANOS1, ADAMTS8, MDC1, KREMEN2, GNB5, SERPINC1, SIAH2, NEK11, SLURP1, TNRC6C, GDF5,
ZFYVE9, CIRSR, GALR2, PCSK9, UBR5, HDAC7, PASK, ULK2, DGKZ, A4GNT, EDNRA, GRID2IP, MUC1, MYBBP1A, SALL4, TSC22D3, TGFBR2, NR1I3, ATP1A1, MBD2, DKK4, MBP, AURKAIP1, CDC26, TIPE2,
PRPSAP1, TNF, ARFGEF3, BTRC, TNFRSF9, RGS11, SAR1A, BIRC5, LHX3, MYC, VDAC2, ADAM17, SKIL, TAOK3, CTSV, NDRG3, PPIF, APLP2, EIF2B5, TIMP4, MYOCD, INTU, NLK, PRAMEF6, H3-4,
C1QTNF3, PLCG2, AREG, OAZ2, MESP1, IFT52, DUSP19, HBZ, SSTR3, UHRF1, NEUROD1, DNMT3B, DLG2, TCF7L1, IFI6, CDKN1C, ARHGDIB, CASK, TIMP2, IL4, SKOR1, SERPINB12, FGF10, MAPKAPK5, EGLN1,
MEIS1, NME5, PGLYRP2, PEX5, DNAJC5, CD46, GSK3A, ACE, IFI30, ERBB2, MID2, OXR1, CTLA4, CUL3, PELI1, DCBLD2, ARRB1, RGP1, PRAMEF16, SCRIB, LMOD2, DNAJB8, ING2, TRIM22, UTS2,
PSME4, CTCF, MED1, BCL9L, RND1, NUBP1, ZSCAN10, HBP1, RHBDD1, TNFRSF10D, GCLM, MOS, TERF1, SPP2, SMYD1, HNRNPA2B1, ARAF, MNT, PLA2G6, CD3E, NLRC5, HHEX, DPT, SSC5D, SMAD1,
DNAJB5, EDNRB, TLE1, C10orf90, FZD4, NPAT, HFE, CD9, FOXP3, MAPK8IP1, INSL3, TMEM176A, FBXO5, ATXN2, JDP2, KCTD11, KDM5A, HSP90AB1, METTL3, DICER1, TSKS, NFATC4, ONECUT1, CYP27B1, PM20D1,
SRI, LTF, HIPK3, PTGER4, TMEM67, ZNF202, TRIM24, GFPT1, UCN2, RAB23, ELANE, IFNK, RANBP2, RXRA, MAPK8, FGFR2, NME1, RDX, NIFK, NOS1, SPTA1, DLL4, CDC42, CSF3, ZNF263,
ANGPTL4, MZF1, RAB7A, PURA, CRBN, FOXN3, RPTOR, MXD3, FZD3, ENO1, ZNF268, TMEM176B, IL2, ENG, GADD45B, KCNH2, PLXNB3, ATG5, ROBO4, E2F7, HEYL, RNPS1, YWHAE, LMO3, RHOQ,
SHQ1, ASNS, CDKN2A, IKBKG, ADIPOQ, PTPRE, SNTA1, LEMD3, NELFA, RNF5, CCNG1, NCOR2, POU4F2, BARD1, TP53INP1, PKIA, SOX7, CLIC2, NFIX, PSMA8, MALSU1, MED17, ABCA5, ACADL, CHMP1A,
NPY2R, ZMYND8, KCNJ11, KDM5B, RRP8, CBFA2T2, BMP4, ARF1, RBBP8, VASN, AKIRIN2, SYT4, IRF8, ETV3, TLE4, CST5, STMN3, CUX2, FUZ, PPARGC1A, SKAP2, SHANK1, ATCAY, KANK1, CD164,
MBL2, NR2F6, BMP2, DDAH2, NKX3-1, SRSF10, CTHRC1, GALR1, STXBP1, YBX3, GAS1, DUSP6, ING4, IRX3, NANOS1, SCRT1, THOC6, ZW10, PHB1, SPRED2, CAMK2N1, SUV39H1, FHL1, TNFRSF4, ZWINT,
ZFAND6, RGS10, ATAD2B, TCL1A, ELF3, LIG4, SYCP2, GRINA, DDX39B, CLOCK, ANK3, NRP1, F2R, STRA8, BRINP1, STAMBP, BMF, PARL, DUSP16, VTCN1, RPGRIP1L, GTPBP4, RANBP9, HDAC4, DDIT3,
IL12B, MAD2L1, PRAMEF1, SRSF2, ZEB1, GSDME, PROKR1, ID3, MCL1, SERPINA5, SP3, TAF3, MYO1D, DACH1, PSMA6, NR0B1, C5AR2, SERPINE1, CHMP4A, EP300, NACC1, ZNF496, NCOA5, TICRR, HAP1,
AP2B1, KLHL12, PRKCH, GCKR, NFX1, AZU1, CRHR2, TRAP1, OTUD7B, IQCB1, PIAS1, SLC35F6, ARHGAP35, RAB11FIP3, UCMA, NELFB, HMGA2, GPER1, UCHL1, FHL2, TBC1D14, WFDC8, NOTCH4, TMEM127, HDAC1,
VPS4B, KAT2B, VAMP3, ILF3, PAF1, COL6A3, BRD7, APOBEC3G, ZNF253, EIF4EBP1, IFT122, THY1, ADGRA2, NES, CHST11, DVL2, ZNF136, LIG3, PLG, ZNF85, TNRC18, HMG20B, ANAPC4, NODAL, CTBP1,
INS, OLFM1, ETV7, LILRB4, RING1, BACH1, MSH2, MGLL, JAK2, CBLC, KLK8, CCL19, NAE1, GPM6B, NKX6-2, VIM, DUSP2, COL28A1, LTB4R2, STRADB, PAK5, ITGB3, GRK5, CD74, HEY2,
PRKACB, MYH9, OAZ3, AXIN1, NLRC3, SERPINF1, SERTAD2
